negative regulation of necrotic cell death
Homo sapiens, Harmonizome dataset GO Biological Process Annotations 2015

Any process that decreases the rate, frequency or extent of necrotic cell death. Necrotic cell death is a cell death process that is morphologically characterized by a gain in cell volume (oncosis), swelling of organelles, plasma membrane rupture and subsequent loss of intracellular contents. (Gene Ontology, GO_0060547)

Link: http://amigo.geneontology.org/amigo/term/GO:0060547
Set type: biological process

Genes (11):
- MT3 (metallothionein 3)
- ARHGEF2 (Rho/Rac guanine nucleotide exchange factor 2)
- BIRC3 (baculoviral IAP repeat containing 3)
- SLC25A4 (solute carrier family 25 member 4)
- MAP3K7 (mitogen-activated protein kinase kinase kinase 7)
- FADD (Fas associated via death domain)
- YBX3 (Y-box binding protein 3)
- RBCK1 (RANBP2-type and C3HC4-type zinc finger containing 1)
- BIRC2 (baculoviral IAP repeat containing 2)
- CASP8 (caspase 8)
- UCN (urocortin)
